# gga-miR-1569

Organism: Gallus gallus
Source: miRDB v6.0
Method: targets predicted by MirTarget, scored from 50 to 100; a score above 80 is most likely real

Predicted targets, score 80 to 90 (31):
- WDR48 (WD repeat domain 48)
- GBX2 (gastrulation brain homeobox 2)
- AMER3 (APC membrane recruitment protein 3)
- SCG3 (secretogranin III)
- SOCS4 (suppressor of cytokine signaling 4)
- XKR4 (XK related 4)
- CRIP1 (cysteine rich protein 1)
- CLDN16 (claudin 16)
- CIMIP1 (ciliary microtubule inner protein 1)
- LOC428144 (thyrotropin-releasing hormone receptor-like)
- RAB20 (RAB20, member RAS oncogene family)
- SOS1 (SOS Ras/Rac guanine nucleotide exchange factor 1)
- MRPS16 (mitochondrial ribosomal protein S16)
- PAXBP1 (PAX3 and PAX7 binding protein 1)
- CYP2AC2 (cytochrome P450, family 2, subfamily AC, polypeptide 2)
- LARS (leucyl-tRNA synthetase)
- CRISP2 (cysteine rich secretory protein 2)
- JADE3 (jade family PHD finger 3)
- MCRIP1 (MAPK regulated corepressor interacting protein 1)
- TMED2 (transmembrane p24 trafficking protein 2)
- GFAP (glial fibrillary acidic protein)
- CD247 (CD247 molecule)
- PLA2G12B (phospholipase A2 group XIIB)
- GPCPD1 (glycerophosphocholine phosphodiesterase 1)
- GNB1L (G protein subunit beta 1 like)
- IL1B (interleukin 1, beta)
- ANKS1A (ankyrin repeat and sterile alpha motif domain containing 1A)
- RAB10 (RAB10, member RAS oncogene family)
- RPF2 (ribosome production factor 2 homolog)
- CHIR1AB17 (cluster homolog of immunoglobulin like receptor 1AB 17)
- KIF26B (kinesin family member 26B)

Predicted targets, score 90 to 100 (17):
- FOXI2 (forkhead box I2)
- SCN8A (sodium voltage-gated channel alpha subunit 8)
- SOX7 (SRY-box 7)
- MMP2 (matrix metallopeptidase 2)
- NDUFB10 (NADH:ubiquinone oxidoreductase subunit B10)
- GPR135 (G protein-coupled receptor 135)
- ADCYAP1 (adenylate cyclase activating polypeptide 1)
- SLC25A26 (solute carrier family 25 member 26)
- UNC5D (unc-5 netrin receptor D)
- F2R (coagulation factor II thrombin receptor)
- AFAP1L2 (actin filament associated protein 1 like 2)
- FOLH1 (folate hydrolase 1)
- SCARI85 (scavenger receptor class I member 85)
- PHYHIPL (phytanoyl-CoA 2-hydroxylase interacting protein like)
- NCALD (neurocalcin delta)
- TMEM38B (transmembrane protein 38B)
- PARPBP (PARP1 binding protein)

Transcript models since retired from RefSeq, score 80 or more (11):
XM_004935284, XM_015297599, XM_015283921, XM_421507, XM_015283993, XM_015288945, XM_004935286, XM_015287524, XM_015279333, XM_015274291, XM_015295833
